GO term: cell-cell fusion
Species: Mus musculus
Database: Gene Ontology annotations
Description: A cellular process in which two or more cells combine together, their plasma membrane fusing, producing a single cell. In some cases, nuclei fuse, producing a polyploid cell, while in other cases, nuclei remain separate, producing a syncytium.
Identifier: GO:0140253
Synonyms: cell cell fusion; plasma membrane fusion
Parent terms: is a cellular process
Child terms with annotated genes: syncytium formation by cell-cell fusion (43)
Aspect: biological process
Evidence codes: ISO sequence orthology

Genes annotated directly (1):
- Vash2 (vasohibin 2): acts upstream of or within, ISO PMID:25184477

Further genes annotated to more specific terms (42):
Adamts15 Cd44 Ins2 Mymk Sh3pxd2a Cd9 Cd109 Wnt1 Gsk3b Dyrk1b Synb Capn2 Cacna1s Itgb1 Plekho1 Ccng1 Nphs1 Dcstamp Cav3 Adam8 Sbno2 Neo1 Ptgfrn Izumo1 Fer1l5
Myod1 Dock1 Cdon Igfn1 Mymx Adamts5 Syna Ntn3 Adgrb3 Dock2 Myh9 Tcta Pitx2 Cd81 Casp1 Tanc1 Dock5
